Gene list: Erythrophagocytosis
Species: Homo sapiens
Database: Enrichr library DisGeNET
Set type: genes associated with a disease
Resource: https://www.disgenet.org

Genes (14):
MED1 SLC11A2 CREBBP HFE TF SLC11A1 KAT6A NRG1 NCAM1 DMRT1 SLC40A1 CHMP2B HMOX1 SLC48A1
